Phenotype: resistance to chemicals: decreased (undecane)
Species: Saccharomyces cerevisiae S288C
Database: Saccharomyces Genome Database phenotype annotations
Parent terms: is a resistance to chemicals: decreased

Genes whose perturbation gives this phenotype (1):
- YOR1 (ATP-binding cassette transporter YOR1): overexpression, classical genetics PMID:23523622
